# cysticercus

Organism: Homo sapiens
Source: Harmonizome dataset TISSUES Text-mining Tissue Protein Expression Evidence Scores
Set type: tissue
Association: protein-tissue associations from automated text-mining of biomedical literature
Measurement: association by text-mining

The larval form of any of the Taenia tapeworms. (BRENDA Tissue and Enzyme Source Ontology, BTO_0003168)

Genes (76):
SLAMF9 ERC1 MRGPRE GTPBP6 STAB2 CTSL TACSTD2 ILF2 SLAMF1 ME1 SETD1A GSTM4 SPAG1 TUBB SERPINA3 SEMA4A SLAMF6 MDH2 MDH1 ENTPD3 TGFBR3 CALR TES TXN2 NELFCD
IDH3G C5 IDH3A ARHGAP18 IDH3B STARD13 ASPA TXN SETD2 ME2 TNFRSF25 FLNA GSTM3 CD79A SP7 ENTPD1 SH3BP5 CRLF1 ME3 CD4 TPM2 GSR ALB SIX2 SERPINB3
RFXANK ALPG ALPL ALPP UROD SHMT1 GOT2 HMBS HSD3B1 LY75 CD19 ALLC LDHC ADSL HLA-DMA IL4 GOT1 RUNX3 CLEC10A SELENOS FOS HSD17B1P1 ALAD DECR1 SLC5A11
PI3
